Gene set: regulation of oligodendrocyte differentiation
Species: Homo sapiens
Database: Harmonizome dataset GO Biological Process Annotations 2025
Description: Any process that modulates the frequency, rate or extent of oligodendrocyte differentiation. (Gene Ontology, GO_0048713)
Link: http://amigo.geneontology.org/amigo/term/GO:0048713
Set type: biological process
Association: gene-biological process associations from curated gene annotations
Measurement: association by literature curation

Genes (19):
- CXCR4 (C-X-C motif chemokine receptor 4)
- DAAM2 (dishevelled associated activator of morphogenesis 2)
- DRD3 (dopamine receptor D3)
- HES5 (hes family bHLH transcription factor 5)
- IL34 (interleukin 34)
- LOC102724023 (glutamine amidotransferase class 1 domain containing 3B)
- MDK (midkine)
- NF1 (neurofibromin 1)
- NOTCH1 (notch receptor 1)
- OPALIN (oligodendrocytic myelin paranodal and inner loop protein)
- PTN (pleiotrophin)
- PTPRZ1 (protein tyrosine phosphatase receptor type Z1)
- SLC45A3 (solute carrier family 45 member 3)
- SOX1 (SRY-box transcription factor 1)
- TENM4 (teneurin transmembrane protein 4)
- TMEM98 (transmembrane protein 98)
- TNFRSF1B (TNF receptor superfamily member 1B)
- TNFRSF21 (TNF receptor superfamily member 21)
- ZNF365 (zinc finger protein 365)
